Kinase: PRKCA (protein kinase C alpha)
Species: Homo sapiens
Database: KEA3, Cheng.KSIN library
Content: kinase-substrate interactions compiled by Cheng and colleagues

Substrates (221):
NHERF1, IQGAP1, MAGEB6, MYL9, EIF4B, TRPV6, EWSR1, HPCA, ARHGAP35, TUBA1C, IKBKB, RAF1, NR1I3, KRT20, CD4, SMC3, NOS3, TBXA2R, KCNE3, SRA1, L1CAM, SRF, CYTH2, PPP1R14D, TRPV1,
CFL1, NFATC4, ITGB4, PITPNA, MTA1, CSRP3, ACO1, KCNH2, ADD1, PLAU, TFRC, FIP1L1, GNAZ, PTPN12, VTN, RRAD, THOC5, NOXA1, KCNJ4, PLD2, TRIP10, GRK2, AHR, BFAR, NMNAT1,
CD44, NCF1, GSK3B, TAGLN, PDE3A, RALB, TRPC3, PTGIR, AQP4, NDUFB2, NKX3-1, PSEN1, TRPM4, KIR3DL1, TOP1, AFAP1, EIF6, KIT, PTPN1, SNUPN, PEBP1, CORO1B, HRH1, NPHS1, PA2G4,
TRPV5, ANXA1, CASR, TBC1D10B, SARS1, GRIN2B, SH3BP2, MET, KCNC4, LRP1, IL2RA, ITGB2, GPM6A, CD3G, FRAT1, KCNMA1, FBXW7, EP300, PRKD3, PRKG1, ANKS1A, DAB2, TCEAL6, CD5, PRKD1,
GSK3A, DGKD, PLEK, CTPS1, SNAP23, RXRG, H2BC3, AKT1, EIF2B5, HCLS1, EZR, BCL2, VASP, DTNB, NR2F6, TTN, UBE2L3, APLP2, CTNND1, F3, ATF2, NCOR1, SPN, DNM1, EIF4H,
CSDE1, MMP2, GPSM2, F11R, PFKFB3, CFLAR, EGLN2, GRIA1, FGF2, LCK, LZTFL1, AR, DDI2, KCNJ1, RALBP1, PTPN11, ANXA2, FXYD1, KCNJ13, VIM, ZHX1, NCF4, MAPT, ELAVL1, TNNI3,
ARHGDIB, EGFR, PTPN6, PAGE4, CSRP1, NFATC1, HABP4, AQP1, NR1H4, PRKD2, VCL, MYH9, VDR, PPP1R1A, MBD4, RPS6KB2, CHGB, CLDN4, C5AR1, TXN, ARHGDIA, TP73, CYBA, KCNA5, PRKCE,
INSR, GPBP1L1, TP53, BDKRB2, GRK7, CFTR, KCNIP2, ZYX, MARK2, GSTP1, RET, TACSTD2, BNC1, KCNAB2, NMRAL1, PLCG1, SRRM3, GMFB, SNAP25, RGS7, EIF2S3, MARCKS, PPP1R14B, TGFB1I1, RBM46,
ADAM17, CTTN, ADD2, PPARA, RORA, TRIM24, CHAT, GSTA4, PLCB3, EIF4A3, CCDC40, ERBB2, PPP1R14A, ADAP1, BEST1, ITGB1, CYP3A4, ABCB1, FSCN1, CD226, CDKN1A
